Organism: Homo sapiens
Source: Harmonizome dataset HuGE Navigator Gene-Phenotype Associations
Set type: phenotype
Association: gene-phenotype associations by automated GWAS curation
Measurement: genetic association by text-mining

Genes (17):
BRD2, CHRM3, CHRNA4, CLOCK, EFHC1, GABRA1, GABRA6, GABRB2, GABRG2, GRM4, PER2, PER3, PNPO, SCN1A, TAP1, VRK2, ZEB2

Gene list: Myoclonic Epilepsy, Juvenile
